# TFAP2B (transcription factor AP-2 beta)

Organism: Homo sapiens
Source: TFLink, small- and large-scale evidence

Targets (6):
CRYAB, IRAK2, DRD1, ERBB2, PTGDS, ADIPOQ
